Organism: Bos taurus
Source: Gene Ontology annotations
Aspect: biological process
Evidence codes: IEA electronic annotation; ISS sequence or structural similarity

Genes annotated directly (1):
- HSD17B6 (hydroxysteroid 17-beta dehydrogenase 6): involved in, IEA; ISS

GO term: brexanolone catabolic process
The chemical reactions and pathways resulting in the breakdown of brexanolone.
Identifier: GO:0062175
Synonyms: allopregnanolone breakdown; allopregnanolone catabolic process; allopregnanolone catabolism; allopregnanolone degradation; allotetrahydroprogesterone breakdown; allotetrahydroprogesterone catabolic process
Parent terms: is a steroid catabolic process; is a ketone catabolic process; is a brexanolone metabolic process
